Therapeutic Target Database, clinical trial target

Drugs by highest clinical status
Phase 2/3: Omburtamab I-131 (inhibitor); 131 I-omburtamab; Omburtamab
Phase 2: Enoblituzumab (inhibitor); TAK-280
Phase 1/2: Omburtamab I-124 (inhibitor); MGC018; DS-7300
Phase 1: MGD009 (immunomodulator); MGA271 (modulator); 124I-8H9

Function: May play a protective role in tumor cells by inhibiting natural-killer mediated cell lysis as well as a role of marker for detection of neuroblastoma cells. May be involved in the development of acute and chronic transplant rejection and in the regulation of lymphocytic activity at mucosal surfaces. Could also play a key role in providing the placenta and fetus with a suitable immunological environment throughout pregnancy. Both isoform 1 and isoform 2 appear to be redundant in their ability to modulate CD4 T-cell responses. Isoform 2 is shown to enhance the induction of cytotoxic T-cells and selectively stimulates interferon gamma production in the presence of T-cell receptor signaling. May participate in the regulation of T-cell-mediated immune response.
Class: Immunoglobulin
Synonyms: UNQ309/PRO352; PSEC0249; Costimulatory molecule; CD276 antigen; B7H3; B7-H3; 4IgB7H3; 4Ig-B7-H3
Gene: CD276
Target: B7 homolog 3 (CD276)
